# EDC3

Organism: Homo sapiens
Source: miEAA, NPInter precursor

microRNAs (2):
- hsa-mir-320a
- hsa-mir-99b
